Organism: Homo sapiens
Source: miEAA, miRTarBase mature

microRNAs (1):
- hsa-miR-335-5p

microRNA set: GOLGA6L9
